oxidative RNA demethylase activity
Sus scrofa, Gene Ontology annotations

Catalysis of the removal of a methyl group from one or more nucleosides within a RNA molecule involving the oxidation (i.e. electron loss) of one or more atoms.

Identifier: GO:0035515
Synonyms: 2-oxoglutarate-dependent RNA demethylase
Parent terms: is a 2-oxoglutarate-dependent dioxygenase activity; is a demethylase activity; is a catalytic activity, acting on RNA
Child terms with annotated genes: mRNA N1-methyladenosine dioxygenase activity (1); mRNA N6-methyladenosine dioxygenase activity (4); tRNA demethylase activity (3)
Aspect: molecular function
Evidence codes: IBA biological aspect of ancestor; IEA electronic annotation

Genes annotated directly (1):
- ALKBH1 (alkB homolog 1, histone H2A dioxygenase): enables, IBA; IEA

Genes annotated directly: enables, IEA (5):
- ALKBH3 (alkB homolog 3, alpha-ketoglutarate dependent dioxygenase)
- ALKBH5 (alkB homolog 5, RNA demethylase)
- FTO (FTO alpha-ketoglutarate dependent dioxygenase)
- JMJD6 (jumonji domain containing 6, arginine demethylase and lysine hydroxylase)
- ALKBH7 (alkB homolog 7)

Further genes annotated to more specific terms (2):
- METTL3 (methyltransferase 3, N6-adenosine-methyltransferase complex catalytic subunit)
- METTL4 (methyltransferase 4, N6-adenosine)
